# telomerase RNA binding

Organism: Mus musculus
Source: Gene Ontology annotations
Aspect: molecular function
Evidence codes: IBA biological aspect of ancestor; IDA direct assay; IEA electronic annotation; IPI physical interaction; ISO sequence orthology; ISS sequence or structural similarity

Binding to the telomerase RNA template.

Genes annotated directly (8):
- Tep1 (telomerase associated protein 1): enables, IDA PMID:9020079; IBA
- Smg5 (SMG5 nonsense mediated mRNA decay factor): enables, IBA; IEA; ISO
- Nop10 (NOP10 ribonucleoprotein): enables, IBA; IEA; ISO
- Wrap53 (WD repeat containing, antisense to Trp53): enables, ISS; IEA; ISO
- Tert (telomerase reverse transcriptase): enables, IPI with RNAcentral:URS00004A7003_9606 PMID:16507993; IBA; IEA; ISO
- Smg6 (SMG6 nonsense mediated mRNA decay factor): enables, IBA; IEA; ISO
- Dhx36 (DEAH-box helicase 36): enables, ISS; IEA; ISO
- Smg7 (SMG7 nonsense mediated mRNA decay factor): enables, IBA

Genes annotated directly: enables, ISO (5):
- Parn (poly(A)-specific ribonuclease (deadenylation nuclease))
- Tent4b (terminal nucleotidyltransferase 4B)
- Xrn1 (5'-3' exoribonuclease 1)
- Hnrnpc (heterogeneous nuclear ribonucleoprotein C)
- Naf1 (nuclear assembly factor 1 ribonucleoprotein)

Genes annotated directly: enables, IEA; ISO (9):
Dcp2, Dkc1, Exosc10, Gar1, Hnrnpu, Nhp2, Pinx1, Snrpb, Snrpd3

Identifier: GO:0070034
Parent terms: is a RNA binding
